neurexin clustering involved in presynaptic membrane assembly
Sus scrofa, Gene Ontology annotations

The receptor clustering process involved in assembly of the presynaptic membrane in which neurexins are localized to distinct domains in the cell membrane. Neurexins are synaptic cell surface proteins which act as cell recognition molecules at nerve terminals.

Identifier: GO:0097115
Synonyms: presynaptic neurexin clustering
Parent terms: is a receptor clustering; part of presynaptic membrane assembly
Aspect: biological process
Evidence codes: IEA electronic annotation

Genes annotated directly (1):
- NLGN1 (neuroligin 1): involved in, IEA
